Organism: Homo sapiens
Source: Orphanet rare diseases and associated genes

Associated genes (1):
- DEAF1 (DEAF1 transcription factor): disease-causing germline mutation(s), PMID:24726472

Disease: Global developmental delay-high pain tolerance-intellectual disability syndrome
Identifier: ORPHA:714385
Parent terms: is a Rare syndromic intellectual disability without multiple congenital anomalies/dysmorphic syndrome
